# basement membrane assembly (GO:0070831)

Organism: Drosophila melanogaster
Source: FlyEnrichr library GO Biological Process GeneRIF Predicted zscore
Set type: genes predicted for the term from their co-expression with genes already linked to it

Genes (67):
- zfh1 (Zn finger homeodomain 1)
- kuz (kuzbanian)
- mys (myospheroid)
- kto (kohtalo)
- LanB1 (LanB1)
- fs(1)Yb (female sterile (1) Yb)
- AlaRS (Alanyl-tRNA synthetase)
- Pvf2 (PDGF- and VEGF-related factor 2)
- Gale (UDP-galactose 4'-epimerase)
- ppk28 (pickpocket 28)
- yata (yata)
- ncd (non-claret disjunctional)
- Exo84 (Exocyst 84)
- Xbp1 (X box binding protein-1)
- egr (eiger)
- RNaseZ (Ribonuclease Z)
- Cul4 (Cullin 4)
- Arp3 (Actin-related protein 3)
- Vang (Van Gogh)
- Pat1 (Protein interacting with APP tail-1)
- Opa1 (Optic atrophy 1)
- rod (rough deal)
- Dp1 (Dodeca-satellite-binding protein 1)
- Rme-8 (Receptor mediated endocytosis 8)
- AGO2 (Argonaute 2)
- Hem (HEM-protein)
- pds5 (precocious dissociation of sisters 5)
- CycY (Cyclin Y)
- Brf (Brf RNA polymerase III subunit)
- Rip11 (Rab11 interacting protein)
- SREBP (Sterol regulatory element binding protein)
- cpa (capping protein alpha)
- spz (spatzle)
- Dark (Death-associated APAF1-related killer)
- spi (spitz)
- Kdm2 (Lysine demethylase 2)
- kibra (kibra)
- pnt (pointed)
- Psn (Presenilin)
- CaBP1 (calcium-binding protein 1)
- PPO3 (Prophenoloxidase 3)
- CDase (Ceramidase)
- Cdc42 (Cell division cycle 42)
- LKRSDH (Lysine ketoglutarate reductase/saccharopine dehydrogenase)
- Madm (MLF1-adaptor molecule)
- Chc (Clathrin heavy chain)
- cnk (connector enhancer of ksr)
- Septin2 (Septin 2)
- Klp61F (Kinesin-like protein at 61F)
- MAPk-Ak2 (MAP kinase activated protein-kinase-2)
- scf (supercoiling factor)
- LanB2 (Laminin B2)
- tefu (telomere fusion)
- Moe (Moesin)
- gammaCOP (Coat Protein (coatomer) gamma)
- Uggt (UDP-glucose-glycoprotein glucosyltransferase)
- SPARC (Secreted protein, acidic, cysteine-rich)
- Pvr (PDGF- and VEGF-receptor related)
- et (eye transformer)
- Ge-1 (Ge-1)
- Cyfip (Cytoplasmic FMR1 interacting protein)
- su(f) (suppressor of forked)
- Dg (Dystroglycan)
- Swip-1 (Swiprosin-1)
- pigs (pickled eggs)
- PolG1 (DNA polymerase gamma subunit 1)
- Strica (Ser/Thr-rich caspase)
